Acute respiratory distress syndrome
Homo sapiens, Enrichr library Rare Diseases AutoRIF Gene Lists

Set type: genes associated with a disease
Resource: https://amp.pharm.mssm.edu/geneshot/

Genes (109):
- ABCA3 (ATP binding cassette subfamily A member 3)
- ABO (ABO, alpha 1-3-N-acetylgalactosaminyltransferase and alpha 1-3-galactosyltransferase)
- ACE (angiotensin I converting enzyme)
- ACE2 (angiotensin converting enzyme 2)
- ADM (adrenomedullin)
- AGA (aspartylglucosaminidase)
- AHR (aryl hydrocarbon receptor)
- ALB (albumin)
- ANG (angiogenin)
- APC (APC regulator of Wnt signaling pathway)
- ATM (ATM serine/threonine kinase)
- BAD (BCL2 associated agonist of cell death)
- BAX (BCL2 associated X, apoptosis regulator)
- BCR (BCR activator of RhoGEF and GTPase)
- C2 (complement C2)
- C3 (complement C3)
- C5 (complement C5)
- CALCA (calcitonin related polypeptide alpha)
- CASP1 (caspase 1)
- CASP3 (caspase 3)
- CCL2 (C-C motif chemokine ligand 2)
- CD14 (CD14 molecule)
- CD34 (CD34 molecule)
- CD4 (CD4 molecule)
- CFTR (CF transmembrane conductance regulator)
- CHIA (chitinase acidic)
- CIC (capicua transcriptional repressor)
- CPE (carboxypeptidase E)
- CRP (C-reactive protein)
- CXCL1 (C-X-C motif chemokine ligand 1)
- CXCL10 (C-X-C motif chemokine ligand 10)
- CXCL12 (C-X-C motif chemokine ligand 12)
- CXCL2 (C-X-C motif chemokine ligand 2)
- CXCR2 (C-X-C motif chemokine receptor 2)
- CXCR4 (C-X-C motif chemokine receptor 4)
- CYP1A1 (cytochrome P450 family 1 subfamily A member 1)
- EGFR (epidermal growth factor receptor)
- EPCAM (epithelial cell adhesion molecule)
- FAS (Fas cell surface death receptor)
- FES (FES proto-oncogene, tyrosine kinase)
- FOXP3 (forkhead box P3)
- GAN (gigaxonin)
- GLA (galactosidase alpha)
- HEBP1 (heme binding protein 1)
- HGF (hepatocyte growth factor)
- HMGB1 (high mobility group box 1)
- HMOX1 (heme oxygenase 1)
- HP (haptoglobin)
- ICAM1 (intercellular adhesion molecule 1)
- IL10 (interleukin 10)
- IL17C (interleukin 17C)
- IL18 (interleukin 18)
- IL1B (interleukin 1 beta)
- IL6 (interleukin 6)
- KIT (KIT proto-oncogene, receptor tyrosine kinase)
- KL (klotho)
- KY (kyphoscoliosis peptidase)
- MAL (mal, T cell differentiation protein (MAL blood group))
- MARCO (macrophage receptor with collagenous structure)
- MIP (major intrinsic protein of lens fiber)
- MMP9 (matrix metallopeptidase 9)
- MOK (MOK protein kinase)
- MPO (myeloperoxidase)
- MSC (musculin)
- MTOR (mechanistic target of rapamycin kinase)
- MUC1 (mucin 1, cell surface associated)
- MYD88 (MYD88 innate immune signal transduction adaptor)
- NAMPT (nicotinamide phosphoribosyltransferase)
- NFE2L2 (NFE2 like bZIP transcription factor 2)
- NIN (ninein)
- NKX2-1 (NK2 homeobox 1)
- NLRP3 (NLR family pyrin domain containing 3)
- NMB (neuromedin B)
- NOS2 (nitric oxide synthase 2)
- NOS3 (nitric oxide synthase 3)
- PAH (phenylalanine hydroxylase)
- PGD (phosphogluconate dehydrogenase)
- PI3 (peptidase inhibitor 3)
- PIP (prolactin induced protein)
- PLAT (plasminogen activator, tissue type)
- POLE (DNA polymerase epsilon, catalytic subunit)
- POLI (DNA polymerase iota)
- POLL (DNA polymerase lambda)
- PPCS (phosphopantothenoylcysteine synthetase)
- PPL (periplakin)
- PTGS2 (prostaglandin-endoperoxide synthase 2)
- PVR (PVR cell adhesion molecule)
- RELA (RELA proto-oncogene, NF-kB subunit)
- REN (renin)
- RHO (rhodopsin)
- RHOA (ras homolog family member A)
- SARS1 (seryl-tRNA synthetase 1)
- SCD (stearoyl-CoA desaturase)
- SMAD3 (SMAD family member 3)
- SRC (SRC proto-oncogene, non-receptor tyrosine kinase)
- SRI (sorcin)
- STAR (steroidogenic acute regulatory protein)
- STAT3 (signal transducer and activator of transcription 3)
- TF (transferrin)
- TGFB1 (transforming growth factor beta 1)
- TLE5 (TLE family member 5, transcriptional modulator)
- TLR2 (toll like receptor 2)
- TLR4 (toll like receptor 4)
- TNF (tumor necrosis factor)
- TTN (titin)
- TTPA (alpha tocopherol transfer protein)
- VEGFA (vascular endothelial growth factor A)
- VIP (vasoactive intestinal peptide)
- VWF (von Willebrand factor)
